Organism: Caenorhabditis elegans
Source: WormBase development annotations

Genes expressed at this stage: WBPaper00040986 (101):
- alr-1 (Homeobox ARX homolog alr-1)
- attf-2 (AT hook Transcription Factor family)
- attf-4 (AT hook-containing protein attf-4)
- B0310.2 (C2H2-type domain-containing protein;Putative zinc finger protein B0310.2)
- C25D7.10 (TPT domain-containing protein)
- C50F7.5 (Basic proline-rich protein)
- cdc-5L (Cell division cycle 5-like protein)
- ceh-16 (Homeobox protein engrailed-like ceh-16)
- ceh-21 (Homeobox protein ceh-21)
- ceh-32 (Homeobox protein ceh-32)
- ceh-36 (Homeobox protein ceh-36)
- ceh-41 (Homeobox domain-containing protein)
- ceh-43 (Homeobox domain-containing protein;Homeobox protein ceh-43)
- ceh-6 (Homeobox protein ceh-6)
- cep-1 (Transcription factor cep-1)
- cnd-1 (Neurogenic differentiation factor 1)
- dhhc-10 (Palmitoyltransferase)
- die-1 (C2H2-type domain-containing protein)
- dmd-4 (Doublesex- and mab-3-related transcription factor dmd-4)
- dpl-1 (Transcription factor dpl-1)
- dpy-31 (Zinc metalloproteinase dpy-31)
- dsl-1 (Delta-like protein dsl-1)
- eef-1A.1 (Elongation factor 1-alpha)
- egl-27 (Egg-laying defective protein 27;GATA-type domain-containing protein)
- egl-5 (Homeobox protein egl-5)
- elt-1 (GATA-type domain-containing protein;Transcription factor elt-1)
- elt-2 (Transcription factor elt-2)
- elt-6 (Transcription factor elt-6)
- eor-1 (C2H2-type domain-containing protein;Zinc finger protein)
- F16B12.6 (DUF7747 domain-containing protein)
- F21D5.9 (C2H2-type domain-containing protein)
- fkh-4 (Forkhead box protein fkh-4)
- gadr-1 (pseudo)
- ges-1 (Gut esterase 1)
- glp-1 (glp-1/Notch intracellular domain)
- his-72 (Histone H3.3 type 2)
- hlh-1 (Myoblast determination protein 1 homolog)
- hlh-16 (BHLH domain-containing protein)
- hlh-26 (Helix-loop-helix protein 26)
- hmg-1.2 (High mobility group protein 1.2)
- hnd-1 (Hand transcription factor 1)
- isw-1 (Chromatin-remodeling complex ATPase chain isw-1)
- lgmn-1 (legumain)
- lin-1 (ETS domain-containing protein)
- lin-11 (Protein lin-11)
- lin-13 (Zinc finger protein lin-13)
- lin-26 (Transcription factor lin-26)
- lin-32 (Protein lin-32)
- lin-39 (Homeobox protein lin-39)
- lir-2 (C2H2-type domain-containing protein)
- lsy-27 (Zinc finger protein lsy-27)
- mab-5 (Homeobox protein mab-5)
- madf-10 (MADF domain-containing protein)
- mel-28 (Protein mel-28)
- mep-1 (MOG interacting and ectopic P-granules protein 1)
- mir-57 (ncRNA)
- mml-1 (BHLH domain-containing protein;Protein WBSCR14 homolog)
- mnm-2 (Zinc finger protein mnm-2)
- moe-3 (CCCH-type zinc finger protein moe-3)
- myrf-2 (Myelin regulatory factor homolog 2, N-terminal)
- nfyb-1 (Nuclear transcription factor Y subunit nfyb-1)
- nhr-171 (Nuclear receptor domain-containing protein)
- nhr-2 (Nuclear hormone receptor family member nhr-2)
- nhr-23 (Nuclear hormone receptor family member nhr-23)
- nhr-25 (Nuclear hormone receptor family member nhr-25)
- nhr-49 (NR LBD domain-containing protein;Nuclear hormone receptor family member nhr-49)
- nhr-67 (Nuclear hormone receptor family member nhr-67)
- nhr-68 (NR LBD domain-containing protein;Nuclear hormone receptor family member nhr-68)
- nhr-69 (Nuclear hormone receptor family member nhr-69)
- nhr-79 (Nuclear hormone receptor family member nhr-79;Nuclear receptor domain-containing protein)
- nob-1 (Homeobox protein nob-1)
- pal-1 (Homeobox protein pal-1)
- pbrm-1 (Bromo domain-containing protein;HMG box domain-containing protein)
- pgp-2 (ABC-type xenobiotic transporter)
- pgp-3 (Multidrug resistance protein pgp-3)
- pha-4 (Defective pharyngeal development protein 4)
- pros-1 (Homeobox protein prospero homolog 1)
- R144.3 (C2H2-type domain-containing protein)
- rad-54.L2 (Helicase ARIP4;Helicase ATP-binding domain-containing protein)
- rbm-26 (C3H1-type domain-containing protein;RRM domain-containing protein)
- ref-1 (Regulator of fusion ref-1)
- ref-2 (Zinc finger transcription factor ref-2)
- saeg-2 (Suppressor of activated egl-4 protein 2)
- sdz-28 (BTB domain-containing protein)
- sdz-38 (C2H2-type domain-containing protein)
- sma-9 (Transcription factor sma-9)
- sup-37 (C2H2-type domain-containing protein)
- swsn-7 (ARID domain-containing protein;SWI/SNF chromatin remodeling complex subunit swsn-7)
- T22C8.3 (C2H2-type domain-containing protein)
- tbx-11 (Putative T-box protein 11)
- tbx-35 (T-box transcription factor tbx-35)
- tbx-37 (T-box protein 37)
- tbx-38 (T-box protein 38)
- tbx-8 (T-box transcription factor tbx-8)
- tbx-9 (T-box transcription factor tbx-9)
- tlp-1 (Zinc finger protein tlp-1)
- tps-2 (Alpha,alpha-trehalose-phosphate synthase;Trehalose-6-phosphate phosphatase C-terminal domain-containing protein)
- unc-130 (Forkhead box protein unc-130)
- vab-7 (Homeobox protein vab-7)
- zip-8 (bZIP transcription factor 8)
- zip-9 (BZIP domain-containing protein)

Life stage: 236 min post first-cleavage Ce
The time period encompassing the 236th minute post first cleavage at 20 Centigrade with respect to Sulston's lineage tree.
Identifier: WBls:0000347
Parent terms: is a occurrent; is a C. elegans life stage occurring during gastrulation; part of gastrulating embryo Ce
